# LBP-1 (part 2 of 3)

Organism: Homo sapiens
Source: Harmonizome dataset MotifMap Predicted Transcription Factor Targets
Set type: transcription factor
Association: target gene-transcription factor associations predicted using known transcription factor binding site motifs
Measurement: association by computational motif search

Genes, continued:
HAGH, HAGHL, HAL, HAMP, HAND2, HAPSTR1, HAS2-AS1, HAS3, HAUS4, HAUS7, HBA1, HBA2, HBM, HCFC1, HCG22, HCG23, HCK, HCLS1, HCN2, HCRT, HDAC1, HDAC10, HDAC11, HDAC3, HDAC4,
HDAC5, HDAC6, HDAC7, HDAC8, HDDC3, HDGF, HDGFL1, HDGFL2, HDLBP, HEATR1, HEBP1, HECTD2, HECTD4, HELB, HELQ, HELT, HELZ2, HERC1, HERC2, HERC5, HERPUD1, HES1, HES2, HES3, HES4,
HES5, HES6, HEXA, HEXB, HEXD, HEXIM2, HEY2, HGS, HGSNAT, HHEX, HHIPL1, HIC2, HID1, HIF3A, HINFP, HIP1, HIP1R, HIRA, HIRIP3, HIVEP1, HIVEP3, HJV, HK1, HKDC1, HLA-A,
HLA-B, HLA-C, HLA-DMB, HLA-DQA1, HLCS, HLF, HLTF-AS1, HM13, HM13-AS1, HMBS, HMCN1, HMG20B, HMGA1, HMGA2, HMGB3, HMGCL, HMGCLL1, HMGCR, HMGCS2, HMGN2, HMGN3, HMHB1, HMX1, HMX2, HMX3,
HNF1A, HNF1B, HNF4A, HNF4G, HNMT, HNRNPA1P33, HNRNPH3, HNRNPKP3, HNRNPL, HNRNPM, HNRNPUL1, HOMER3, HOOK3, HORMAD2, HOTAIR, HOTAIRM1, HOXA1, HOXA10-HOXA9, HOXA2, HOXA4, HOXA6, HOXA7, HOXA9, HOXB-AS3, HOXB1,
HOXB6, HOXB7, HOXB9, HOXC10, HOXC11, HOXC12, HOXC4, HOXC5, HOXC6, HOXC8, HOXC9, HOXD-AS2, HOXD10, HOXD11, HOXD12, HOXD3, HOXD8, HP1BP3, HPCA, HPCAL1, HPD, HPDL, HPN, HPS1, HPS3,
HPSE2, HPX, HR, HRAS, HRG, HRH1, HRH2, HRK, HS1BP3, HS2ST1, HS3ST1, HS3ST3B1, HS3ST6, HS6ST2, HS6ST2-AS1, HS6ST3, HSD11B1, HSD11B2, HSD17B10, HSD17B8, HSD3B7, HSF1, HSF4, HSP90AB1, HSP90B1,
HSPA12B, HSPA14, HSPA1B, HSPA4, HSPA4L, HSPB2, HSPB2-C11orf52, HSPB3, HSPB8, HSPB9, HSPBAP1, HSPE1, HSPE1-MOB4, HTATSF1, HTR3A, HTR3C, HTR3E, HTR4, HTR6, HTR7P1, HUS1B, HYAL1, HYAL2, HYAL3, HYDIN,
HYPK, ICA1, ICA1L, ID1, ID4, IDH1-AS1, IDH2, IDH3G, IDNK, IDS, IER3, IER5, IFI27L2, IFI30, IFIT5, IFITM1, IFITM3, IFNA22P, IFNAR1, IFNGR2, IFNL2, IFNL3, IFNL4, IFNLR1, IFRD1,
IFRD2, IFT122, IFT27, IFT38, IFT74, IGDCC3, IGDCC4, IGF1, IGF1R, IGF2, IGFBP2, IGFBP6, IGFL4, IGHMBP2, IGSF21, IGSF3, IGSF8, IGSF9, IGSF9B, IK, IKBKB, IKBKE, IKZF1, IKZF3, IL10,
IL11, IL11RA, IL12A, IL13, IL15, IL16, IL17A, IL17C, IL17D, IL17RB, IL17RC, IL18RAP, IL19, IL1R1, IL1R2, IL1RAP, IL1RAPL1, IL1RAPL2, IL1RN, IL20RA, IL20RB, IL21R, IL23R, IL24, IL25,
IL26, IL27RA, IL2RA, IL2RB, IL31, IL36A, IL36RN, IL38, IL4, IL40, IL5, IL6R, IL6ST, IL9, ILF3, ILKAP, IMMT, IMP4, IMPDH1, IMPDH2, INA, INAVA, INCA1, INCENP, INF2,
ING2, INHA, INHBA-AS1, INHBB, INHBC, INHBE, INMT, INMT-MINDY4, INO80, INO80C, INPP1, INPP4B, INPP5B, INPP5D, INPP5F, INPP5K, INPPL1, INS, INSIG1, INSIG2, INSM2, INSR, INSRR, INSYN1, INSYN2A,
INSYN2B, INTS1, INTS11, INTS15, INTS3, INTS4, INTS5, INTS6L, INTS8, INTS9, IP6K2, IPO13, IPO4, IPO5, IPO9, IPPK, IQCC, IQCE, IQCF1, IQCF6, IQCH-AS1, IQCJ, IQCJ-SCHIP1, IQCN, IQGAP1,
IQGAP2, IQSEC1, IQSEC2, IQSEC3, IRAG1, IRAG2, IRAK1, IRF1, IRF2BPL, IRF3, IRF4, IRF5, IRF6, IRF7, IRGC, IRX2-DT, IRX4, IRX6, ISCA1, ISCU, ISG15, ISG20, ISG20L2, ISLR, ISM1,
ISM2, ISOC2, IST1, ISYNA1, ITGA3, ITGA4, ITGA5, ITGA6, ITGA8, ITGA9, ITGAE, ITGAL, ITGAM, ITGAX, ITGB1BP1, ITGB1BP2, ITGB3, ITGB3BP, ITGB4, ITGB6, ITGB7, ITGB8, ITIH1, ITIH2, ITIH3,
ITIH5, ITM2B, ITM2C, ITPK1, ITPR1, ITPR2, ITPR3, ITPRID1, ITPRID2, ITPRIP, ITPRIPL1, ITPRIPL2, ITSN1, IVD, IWS1, IYD, IZUMO4, JAG1, JAK2, JAK3, JAKMIP1, JAM2, JAM3, JAML, JARID2,
JAZF1-AS1, JDP2, JKAMP, JMJD1C, JMJD6, JMJD7, JPH2, JPH3, JPH4, JRKL-AS1, JSRP1, JTB, JUP, KALRN, KANK1, KANK2, KANK3, KASH5, KAT2A, KAT2B, KAT7, KAT8, KATNB1, KAZN, KBTBD11,
KBTBD12, KBTBD2, KCNA2, KCNA5, KCNAB1, KCNAB1-AS1, KCNAB2, KCNAB3, KCNC1, KCNC4, KCND3, KCNE4, KCNF1, KCNG4, KCNH1, KCNH2, KCNH3, KCNH5, KCNH6, KCNH7, KCNH8, KCNIP1, KCNIP4, KCNJ1, KCNJ12,
KCNJ14, KCNJ15, KCNJ16, KCNJ3, KCNJ4, KCNJ5, KCNJ6, KCNJ8, KCNK1, KCNK12, KCNK13, KCNK16, KCNK17, KCNK4, KCNK9, KCNMA1, KCNMB1, KCNMB2, KCNN1, KCNN2, KCNN3, KCNQ1, KCNQ1DN, KCNQ2, KCNQ4,
KCNQ5, KCNQ5-AS1, KCNS3, KCNT1, KCP, KCTD1, KCTD11, KCTD15, KCTD16, KCTD18, KCTD2, KCTD21, KCTD5, KCTD6, KCTD8, KDM1B, KDM2A, KDM2B, KDM3B, KDM4B, KDM4C, KDM5A, KDM5C, KDM6A, KDM6B,
KDM8, KEAP1, KERA, KHDC4, KHDRBS2, KHDRBS3, KHSRP, KIAA0040, KIAA0319L, KIAA0513, KIAA0586, KIAA0894, KIAA1217, KIAA1614, KIAA1656, KIAA1671, KICS2, KIDINS220, KIF13B, KIF16B, KIF17, KIF18B, KIF19, KIF1B, KIF1C,
KIF21B, KIF22, KIF26A, KIF26B, KIF2C, KIF3B, KIF3C, KIF5C, KIF7, KIF9, KIF9-AS1, KIFC3, KIRREL1, KIRREL2, KIRREL3, KIT, KLF11, KLF13, KLF14, KLF15, KLF16, KLF17, KLF5, KLF7, KLF8,
KLHDC3, KLHDC4, KLHDC7A, KLHDC8B, KLHL11, KLHL13, KLHL14, KLHL18, KLHL22, KLHL23, KLHL24, KLHL25, KLHL29, KLHL3, KLHL30, KLHL33, KLHL35, KLHL4, KLHL40, KLHL41, KLHL8, KLK1, KLK15, KLK3, KLK8,
KLK9, KLRG2, KMT2A, KMT2B, KMT2E, KMT5A, KMT5B, KNDC1, KNOP1, KNSTRN, KPNA4, KPNA5, KPRP, KPTN, KRABD3, KREMEN1, KREMEN2, KRT1, KRT13, KRT15, KRT16, KRT18, KRT19, KRT2, KRT20,
KRT23, KRT26, KRT3, KRT36, KRT4, KRT5, KRT7, KRT72, KRT73, KRT75, KRT77, KRT79, KRT8, KRT81, KRT85, KRT86, KRT8P41, KRTAP1-4, KRTAP1-5, KRTAP10-10, KRTAP10-3, KRTAP10-7, KRTAP12-1, KRTAP19-7, KRTAP19-8,
KRTAP2-2, KRTAP23-1, KRTAP29-1, KRTAP4-1, KRTAP4-9, KRTAP5-6, KRTAP5-AS1, KRTAP9-6, KRTAP9-7, KRTAP9-8, KRTDAP, KSR1, KTN1, KTN1-AS1, KU-MEL-3, KXD1, KY, L1CAM, L3HYPDH, L3MBTL1, L3MBTL3, L3MBTL4, LAD1, LAMA1, LAMA2,
LAMA4, LAMA5, LAMB1, LAMB2, LAMB3, LAMB4, LAMC3, LAMP5, LAMTOR4, LAPTM5, LARGE1, LARGE2, LARP1, LARP1B, LARP4, LARP6, LARS2, LARS2-AS1, LAS1L, LASP1, LAX1, LAYN, LBH, LBX1, LBX2-AS1,
LCAT, LCE1D, LCE1E, LCE3A, LCE3B, LCE3E, LCE6A, LCK, LCN12, LCN2, LCN6, LCN8, LCNL1, LCP2, LCT, LDAF1, LDB1, LDB2, LDB3, LDHA, LDHD, LDLRAD1, LDLRAD3, LDLRAD4, LDLRAP1,
LDOC1, LEF1-AS1, LEFTY1, LELP1, LEMD2, LENG1, LEP, LEPR, LETM1, LFNG, LGALS1, LGALS12, LGALS2, LGALS3, LGALS3BP, LGALS4, LGALS7, LGMN, LGR6, LHB, LHFPL2, LHFPL3, LHFPL3-AS1, LHFPL5, LHPP,
LHX3, LHX6, LHX8, LHX9, LIF, LIG1, LILRA1, LILRA2, LILRA5, LILRA6, LIMCH1, LIMD1, LIME1, LIMK1, LIMK2, LIMS1, LIMS2, LIN28A, LIN37, LIN7A, LINC-ROR, LINC00051, LINC00160, LINC00163, LINC00208,
LINC00222, LINC00229, LINC00251, LINC00261, LINC00303, LINC00310, LINC00311, LINC00320, LINC00331, LINC00332, LINC00339, LINC00359, LINC00398, LINC00410, LINC00446, LINC00466, LINC00472, LINC00482, LINC00486, LINC00488, LINC00518, LINC00523, LINC00525, LINC00536, LINC00548,
LINC00575, LINC00578, LINC00592, LINC00593, LINC00595, LINC00598, LINC00602, LINC00619, LINC00629, LINC00635, LINC00636, LINC00639, LINC00640, LINC00658, LINC00668, LINC00671, LINC00674, LINC00693, LINC00701, LINC00707, LINC00837, LINC00838, LINC00840, LINC00841, LINC00856,
LINC00881, LINC00887, LINC00896, LINC00898, LINC00907, LINC00908, LINC00922, LINC00926, LINC00940, LINC00942, LINC00954, LINC01148, LINC01546, LINC01550, LINC01551, LINC01590, LINC01630, LINC02393, LINC02603, LINC02872, LINC02873, LINC02875, LINC02898, LINC02905, LINC02907,
LINC02908, LINC02912, LINC03040, LINC03041, LINC03103, LIPE, LIPG, LIPN, LIPT1, LIPT2, LITAF, LIX1, LLGL1, LLGL2, LMAN2, LMBRD2, LMCD1, LMF1, LMNA, LMNB1, LMO1, LMO2, LMO4, LMO7, LMOD1,
LNP1, LNPEP, LNX1-AS1, LNX1-AS2, LNX2, LOC100128164, LOC100128176, LOC100128239, LOC100128593, LOC100128770, LOC100128993, LOC100129034, LOC100129046, LOC100129083, LOC100129520, LOC100129924, LOC100130075, LOC100130298, LOC100130357, LOC100130417, LOC100130476, LOC100130673, LOC100130691, LOC100130705, LOC100130880,
LOC100130899, LOC100130987, LOC100131347, LOC100131496, LOC100132078, LOC100134368, LOC100192426, LOC100240734, LOC100287792, LOC100288123, LOC100289473, LOC100289673, LOC100294145, LOC100294362, LOC100499194, LOC100505666, LOC100505782, LOC100505835, LOC100505978, LOC100506082, LOC100506100, LOC100506124, LOC100506136, LOC100506178, LOC100506207,
LOC100506314, LOC100506368, LOC100506422, LOC100506497, LOC100506801, LOC100506834, LOC100507091, LOC100507156, LOC100507346, LOC100507351, LOC100507384, LOC100507389, LOC100507391, LOC100507472, LOC100507501, LOC100507600, LOC100630918, LOC100652768, LOC100652824, LOC100862671, LOC100996325, LOC100996455, LOC101059948, LOC101243545, LOC101448202,
LOC113230, LOC143666, LOC145837, LOC146513, LOC148709, LOC149373, LOC149950, LOC151475, LOC151484, LOC154761, LOC155060, LOC220729, LOC253044, LOC283038, LOC283070, LOC283335, LOC283692, LOC283710, LOC284080, LOC284632, LOC284865, LOC284933, LOC284950, LOC285626, LOC285627,
LOC285629, LOC285740, LOC285768, LOC285847, LOC285889, LOC286370, LOC338963, LOC339166, LOC339593, LOC339862, LOC340357, LOC374443, LOC388282, LOC388813, LOC388849, LOC388942, LOC389332, LOC389895, LOC399715, LOC400548, LOC400558, LOC400940, LOC401296, LOC401320, LOC401463,
LOC401557, LOC440028, LOC440040, LOC440600, LOC440934, LOC441025, LOC613038, LOC642366, LOC643355, LOC643406, LOC643441, LOC643711, LOC645434, LOC645949, LOC646626, LOC646862, LOC648691, LOC649133, LOC653160, LOC654841, LOC728730, LOC728743, LOC728819, LOC729506, LOC729911,
LOC729950, LOC90834, LOC91450, LOC93432, LONRF3, LORICRIN, LOXHD1, LOXL1, LOXL2, LOXL3, LOXL4, LPCAT2, LPCAT3, LPGAT1, LPIN1, LPL, LPO, LPP, LRAT, LRBA, LRCH3, LRCH4, LRFN3, LRFN4, LRFN5,
LRMDA, LRP1, LRP10, LRP2, LRP3, LRP4-AS1, LRR1, LRRC1, LRRC14, LRRC14B, LRRC15, LRRC18, LRRC20, LRRC24, LRRC27, LRRC28, LRRC3-DT, LRRC30, LRRC36, LRRC37A, LRRC37A2, LRRC3B, LRRC3C, LRRC43, LRRC45,
LRRC49, LRRC55, LRRC61, LRRC63, LRRC69, LRRC7, LRRC72, LRRC8A, LRRC8B, LRRC8D, LRRC8E, LRRK1, LRRK2, LRRN1, LRRN3, LRSAM1, LRTM1, LRTM2, LSG1, LSM10, LSM12, LSM14A, LSM14B, LSM4, LSM5,
LSM6, LSMEM2, LSP1, LTA, LTA4H, LTB, LTBP1, LTBP2, LTBP3, LTBP4, LTBR, LTC4S, LTK, LTO1, LUC7L, LUC7L3, LURAP1L, LUZP1, LY6G6D, LY86, LY86-AS1, LY9, LY96, LYAR, LYG1,
LYLDT1, LYN, LYNX1, LYPD2, LYPD4, LYPD5, LYPD6, LYPD6B, LYPLA2, LYRM1, LYRM2, LYRM7, LYRM9, LYSMD4, LYST, LYZL4, LYZL6, LZTR1, LZTS1, LZTS2, MAB21L3, MAB21L4, MACF1, MACO1, MACROD2,
MACROH2A2, MAD1L1, MADCAM1, MADD, MAEA, MAEL, MAFB, MAFG-AS1, MAFK, MAG, MAGEB1, MAGEB18, MAGEB3, MAGEB4, MAGEB6, MAGED1, MAGED2, MAGED4, MAGEL2, MAGI2, MAGI2-AS3, MAL, MAL2, MALAT1, MALSU1,
MALT1, MAMDC4, MAML1, MAMLD1, MAN1A1, MAN1C1, MAN2A2, MAN2B1, MAN2C1, MANCR, MANEAL, MAOA, MAOB, MAP1A, MAP1LC3B2, MAP1S, MAP2, MAP2K1, MAP2K2, MAP2K3, MAP2K5, MAP2K6, MAP3K11, MAP3K12, MAP3K13,
MAP3K14, MAP3K14-AS1, MAP3K3, MAP3K4, MAP3K5, MAP3K6, MAP3K7CL, MAP3K8, MAP4, MAP4K1, MAP4K2, MAP4K4, MAP6, MAP6D1, MAP7, MAP7D1, MAPK10, MAPK11, MAPK12, MAPK13, MAPK3, MAPK7, MAPK8, MAPK8IP1, MAPK8IP2,
MAPK9, MAPKAP1, MAPKAPK3, MAPKBP1, MAPRE2, MAPRE3, MAPT, MARCHF10, MARCHF2, MARCHF3, MARCHF5, MARCHF7, MARCHF9, MARF1, MARK2P9, MARK3, MARS1, MASP1, MASP2, MAST1, MAST2, MAST4, MASTL, MATK, MATN2,
MATN4, MAU2, MB, MBD1, MBD4, MBD5, MBNL1, MBNL1-AS1, MBNL2, MBNL3, MBOAT1, MBOAT7, MBP, MBTD1, MBTPS2, MC2R, MC4R, MC5R, MCAT, MCCC2, MCCD1, MCF2L, MCF2L2, MCFD2, MCHR1,
MCHR2, MCIDAS, MCM2, MCM3AP-AS1, MCM4, MCM5, MCOLN2, MCOLN3, MCRIP1, MCTP1, MCTP2, MCU, MCUR1, MDH1, MDK, MDP1, MDS2, ME3, MECR, MED12L, MED13L, MED15, MED16, MED21, MED24,
MED26, MED27, MED30, MED6, MED7, MED8, MEDAG, MEG3, MEG9, MEGF10, MEI1, MEIOB, MEIOC, MEIS1, MELTF, MEN1, MEP1A, MEPCE, MEPE, MESP2, MEST, MET, METAP1, METAP2, METTL16,
METTL21EP, METTL23, METTL26, METTL27, METTL9, MEX3A, MFAP2, MFAP3, MFAP4, MFAP5, MFF, MFGE8, MFN2, MFSD11, MFSD2A, MFSD2B, MFSD6, MFSD6L, MGAM, MGAT4B, MGAT5B, MGC12916, MGC16025, MGC20647, MGC39545,
MGLL, MGME1, MGMT, MGST1, MIA3, MIB1, MIB2, MICAL2, MICAL3, MICALL2, MID1, MIER1, MIER2, MIF, MIF4GD, MIGA1, MIGA2, MIIP, MINAR1, MINAR2, MINDY4, MINK1, MIPOL1, MIR1-1, MIR1-1HG,
MIR100HG, MIR106A, MIR107, MIR10A, MIR10B, MIR1179, MIR1182, MIR1203, MIR1226, MIR1228, MIR1229, MIR1231, MIR1237, MIR1238, MIR124-3, MIR1244-2, MIR1249, MIR1250, MIR1256, MIR1258, MIR125B1, MIR126, MIR1260B, MIR1262, MIR1266,
MIR128-1, MIR1281, MIR1286, MIR1289-2, MIR1301, MIR130A, MIR130B, MIR133B, MIR1343, MIR135A2, MIR135B, MIR137HG, MIR138-2, MIR139, MIR140, MIR141, MIR142, MIR1468, MIR146A, MIR146B, MIR1470, MIR148A, MIR148B, MIR149, MIR150,
MIR17HG, MIR181A2HG, MIR182, MIR183, MIR185, MIR1908, MIR190A, MIR190B, MIR1912, MIR192, MIR193A, MIR194-2, MIR196A1, MIR196A2, MIR196B, MIR1976, MIR200B, MIR200C, MIR202, MIR205HG, MIR206, MIR21, MIR210, MIR2116, MIR218-2,
MIR22, MIR222, MIR223, MIR2276, MIR2278, MIR23AHG, MIR23B, MIR2681, MIR2682, MIR26A1, MIR26A2, MIR296, MIR29B1, MIR29C, MIR3065, MIR30A, MIR30D, MIR30E, MIR3117, MIR3125, MIR3127, MIR3128, MIR3130-1, MIR3130-2, MIR3131,
MIR3138, MIR3142, MIR3158-1, MIR3158-2, MIR3160-1, MIR3165, MIR3167, MIR3177, MIR3179-2, MIR3179-3, MIR3182, MIR3183, MIR3186, MIR3191, MIR3193, MIR3196, MIR3201, MIR330, MIR338, MIR33A, MIR33B, MIR340, MIR346, MIR34A, MIR3605,
MIR3619, MIR3621, MIR3646, MIR3649, MIR3659, MIR365A, MIR3660, MIR3661, MIR3663, MIR3678, MIR3679, MIR375, MIR377, MIR378D1, MIR379, MIR3909, MIR3911, MIR3935, MIR3940, MIR3943, MIR3976, MIR4252, MIR4253, MIR4254, MIR4257,
MIR4260, MIR4265, MIR4266, MIR4268, MIR4269, MIR4270, MIR4274, MIR4278, MIR4279, MIR4284, MIR4289, MIR429, MIR4290, MIR4292, MIR4296, MIR4298, MIR4301, MIR4309, MIR4310, MIR4314, MIR4318, MIR4320, MIR4322, MIR4323, MIR4324,
MIR4330, MIR4420, MIR4435-1, MIR4436B1, MIR4440, MIR4450, MIR4451, MIR4453HG, MIR4456, MIR4462, MIR4466, MIR4467, MIR4470, MIR4472-1, MIR4473, MIR4474, MIR4475, MIR448, MIR4486, MIR4489, MIR4505, MIR4508, MIR4513, MIR4514, MIR4516,
MIR4518, MIR452, MIR4521, MIR4522, MIR4533, MIR4534, MIR4632, MIR4633, MIR4634, MIR4637, MIR4639, MIR4640, MIR4641, MIR4643, MIR4648, MIR4654, MIR4655, MIR4658, MIR4666A, MIR4669, MIR4671, MIR4672, MIR4673, MIR4674, MIR4675,
MIR4679-1, MIR4681, MIR4684, MIR4686, MIR4688, MIR4692, MIR4695, MIR4696, MIR4701, MIR4707, MIR4711, MIR4714, MIR4715, MIR4721, MIR4722, MIR4725, MIR4729, MIR4731, MIR4732, MIR4739, MIR4740, MIR4743, MIR4744, MIR4746, MIR4749,
MIR4750, MIR4751, MIR4754, MIR4755, MIR4756, MIR4757, MIR4758, MIR4759, MIR4761, MIR4762, MIR4764, MIR4765, MIR4769, MIR4777, MIR4779, MIR4783, MIR4787, MIR4790, MIR4793, MIR4794, MIR4796, MIR4800, MIR4802, MIR488, MIR493,
MIR495, MIR497HG, MIR499A, MIR5002, MIR5003, MIR5008, MIR501, MIR5010, MIR503, MIR504, MIR5047, MIR5088, MIR5100, MIR5188, MIR5189, MIR5191, MIR548A1, MIR548AN, MIR548AV, MIR548AX, MIR548F1, MIR548F2, MIR548H2, MIR548J, MIR548M,
MIR548N, MIR548Q, MIR554, MIR556, MIR5582, MIR5680, MIR5691, MIR5693, MIR5696, MIR5700, MIR574, MIR578, MIR581, MIR585, MIR586, MIR590, MIR592, MIR593, MIR598, MIR600HG, MIR601, MIR605, MIR617, MIR620, MIR621,
MIR623, MIR631, MIR634, MIR646HG, MIR647, MIR651, MIR656, MIR661, MIR662, MIR665, MIR670, MIR671, MIR675, MIR676, MIR7-3, MIR711, MIR718, MIR758, MIR760, MIR766, MIR769, MIR873, MIR877, MIR885, MIR889,
MIR9-2HG, MIR9-3, MIR9-3HG, MIR921, MIR937, MIR938, MIR942, MIR943, MIR96, MIRLET7B, MIRLET7BHG, MIRLET7C, MIRLET7G, MIS12, MIS18BP1, MISFA, MITD1, MITF, MKLN1, MKNK1, MKNK1-AS1, MLEC, MLF2, MLH1, MLIP,
MLKL, MLLT11, MLLT6, MLPH, MLX, MLXIP, MLYCD, MMD, MME, MMP14, MMP19, MMP23B, MMP25, MMP28, MMP9, MMS19, MNX1, MOB2, MOB3C, MOB4, MOBP, MOCOS, MOCS2, MOCS3, MOGAT1,
MOGAT3, MOK, MON1A, MON2, MORC2, MORC2-AS1, MORC3, MORF4L1, MORN1, MORN2, MOS, MOSPD1, MOV10L1, MOXD1, MPC1, MPC1L, MPDU1, MPG, MPHOSPH10, MPHOSPH8, MPI, MPIG6B, MPO, MPP2, MPP3,
MPP4, MPP7, MPPE1, MPPED1, MPRIP, MPST, MPV17L, MPZL1, MRC1, MRC2, MRFAP1L1, MRGBP, MRGPRD, MRGPRF, MRGPRG, MRM1, MRNIP, MROH1, MROH2B, MROH5, MROH7, MRPL10, MRPL15, MRPL21, MRPL24,
MRPL27, MRPL28, MRPL3, MRPL30, MRPL33, MRPL34, MRPL37, MRPL38, MRPL40, MRPL41, MRPL46, MRPL58, MRPS12, MRPS15, MRPS16, MRPS18A, MRPS18B, MRPS26, MRPS27, MRPS5, MRPS6, MRTFB, MS4A10, MS4A14, MS4A7,
MS4A8, MSANTD1, MSGN1, MSH2, MSH3, MSH5-SAPCD1, MSH6, MSL1, MSLN, MSN, MST1, MST1R, MSTO1, MSTO2P, MSX2, MT-TA, MT1G, MT1HL1, MT1X, MT3, MTA1, MTA3, MTAP, MTARC2, MTCH1,
MTCL2, MTCP1, MTF1, MTF2, MTFR1L, MTG1, MTHFD1, MTHFD1L, MTHFD2, MTHFSD, MTM1, MTMR1, MTMR11, MTMR14, MTMR3, MTMR9LP, MTRFR, MTSS1, MTSS2, MTTP, MTUS2, MTUS2-AS1, MTX1, MTX2, MUC1,
MUC2, MUC21, MUC3B, MUC4, MUC5AC, MUC6, MUCL3, MUM1, MUS81, MUSTN1, MUTYH, MVB12A, MVB12B, MVD, MVK, MVP, MX2, MXD1, MXD4, MXRA7, MYADML, MYB, MYBL2, MYBPC1, MYBPC3,
MYC, MYCN, MYD88, MYEF2, MYF5, MYF6, MYH10, MYH11, MYH13, MYH15, MYH2, MYH3, MYH6, MYH9, MYL10, MYL11, MYL12A, MYL3, MYL4, MYL5, MYL7, MYL9, MYLIP, MYLK, MYLK2,
MYNN, MYO15A, MYO15B, MYO16, MYO18A, MYO18B, MYO19, MYO1A, MYO1B, MYO1C, MYO1D, MYO1F, MYO1G, MYO3B, MYO5A, MYO5C, MYO6, MYO7A, MYO7B, MYOCD, MYOD1, MYOM1, MYOM2, MYOM3, MYOT,
MYOZ2, MYPN, MYRIP, MYT1, MYT1L, MYZAP, N4BP1, N4BP2, N4BP3, NAA10, NAA30, NAA40, NAA60, NAAA, NAALADL2, NAALADL2-AS3, NABP1, NACC1, NACC2, NADK, NADSYN1, NAGK, NAGLU, NALCN, NALF2,
NAMA, NAMPT, NANOG, NANOS1, NANS, NAP1L3, NAP1L4, NAPA, NAPG, NASP, NAT1, NAT9, NAV1, NAV2, NAV2-AS4, NAV3, NAXD, NBEA, NBEAL1, NBEAL2, NBR1, NCAM1, NCAN, NCAPG, NCAPH2,
NCBP3, NCDN, NCF4, NCKAP1L, NCKIPSD, NCLN, NCMAP, NCOA1, NCOA2, NCOA6, NCOA7, NCOR2, NCR1, NCR2, NCR3, NCS1, NCSTN, NDE1, NDRG2, NDRG4, NDST1, NDST3, NDUFA10, NDUFA11, NDUFA13,
NDUFA9, NDUFAF6, NDUFAF7, NDUFB1, NDUFB2, NDUFB6, NDUFB7, NDUFB9, NDUFS2, NDUFS3, NEB, NEBL, NEBL-AS1, NECAB1, NECAB2, NECAB3, NECTIN1, NECTIN4, NEDD4L, NEDD9, NEFH, NEIL1, NEIL2, NEIL3, NEK10,
NEK6, NEK8, NELFA, NELFB, NELFE, NEMF, NEU2, NEURL1B, NEURL3, NEURL4, NEUROD2, NEUROD6, NEUROG1, NEUROG2, NEXN, NF1, NF2, NFASC, NFATC2, NFATC3, NFATC4, NFE2L1, NFE2L2, NFIA, NFIB,
NFIC, NFIX, NFKB1, NFKB2, NFKBIA, NFKBID, NFKBIL1, NFKBIZ, NFYA, NFYB, NFYC, NGEF, NHEG1, NHERF1, NHERF2, NHERF4, NHLH1, NHLH2, NHLRC2, NHLRC3, NHLRC4, NHP2, NHSL1, NHSL1-AS1, NHSL2,
NHSL3, NIBAN1, NIBAN2, NICN1, NICOL1, NID2, NIN, NINJ1, NINL, NIPAL1, NIPAL3, NIPAL4, NIPBL, NIPSNAP3A, NISCH, NKAIN1, NKAIN3, NKD1, NKIRAS2, NKPD1, NKTR, NKX1-2, NKX2-1, NKX2-3, NKX2-5,
NKX2-8, NKX3-2, NKX6-1, NKX6-3, NLGN1, NLGN3, NLGN4X, NLN, NLRC5, NLRP1, NLRP7, NMD3, NME1, NME1-NME2, NMNAT3, NMS, NMT1, NNAT, NNT, NOBOX, NOC2L, NOC4L, NOD1, NOD2, NOL12,
NOL3, NOL4, NOL8, NOMO1, NOMO2, NOMO3, NOP16, NOP2, NOP56, NOS1AP, NOS2, NOSTRIN, NOTCH1, NOTCH2, NOX4, NOX5, NPAS1, NPAS2, NPAS3, NPAS4, NPC1, NPC1L1, NPEPL1, NPEPPS, NPFFR1,
NPHP1, NPHP3, NPHP3-ACAD11, NPHP3-AS1, NPHP4, NPLOC4, NPM2, NPM3, NPNT, NPPC, NPR1, NPR2, NPRL3, NPSR1, NPSR1-AS1, NPTN, NPTX1, NPTX2, NPY, NPY2R, NPY4R, NPY5R, NQO1, NR1D1, NR1D2,
NR1H4, NR1I2, NR2C2, NR2E1, NR2E3, NR4A1, NR4A2, NR4A3, NR5A2, NR6A1, NRAP, NRARP, NRBP1, NRDE2, NRG1, NRG1-IT3, NRG2, NRG3, NRIP3, NRK, NRL, NRON, NRP1, NRP2, NRSN1,
NRSN2, NRXN1, NRXN2, NRXN3, NSA2, NSD1, NSD2, NSF, NSFL1C, NSFP1, NSG2, NSMCE1, NSMCE2, NSMCE4A, NSUN4, NSUN5, NSUN5P2, NT5C1B-RDH14, NT5DC1, NT5DC4, NTAQ1, NTF3, NTF4, NTHL1, NTM,
NTMT2, NTN3, NTN5, NTNG1, NTNG2, NTRK1, NTRK3, NTRK3-AS1, NTSR1, NTSR2, NUAK2, NUB1, NUBPL, NUCB1, NUCB2, NUCKS1, NUDC, NUDCD1, NUDT13, NUDT14, NUDT16, NUDT16L1, NUDT17, NUDT19, NUDT2,
NUDT22, NUDT4, NUDT5, NUDT8, NUDT9P1, NUMA1, NUP107, NUP133, NUP188, NUP37, NUP62, NUP93, NUTF2, NXF3, NXF4, NXN, NXPE3, NXPH1, NXPH3, NXPH4, NXT1, NXT2, NYAP1, NYAP2, OAF,
OAS2, OAZ2, OBP2A, OBSCN, OBSL1, OCEL1, OCIAD1, OCRL, ODAD2, ODAPH, ODC1, ODF2, ODF4, OGA, OGDH, OGDHL, OGFOD2, OGFR, OGFRL1, OGG1, OGT, OLFM1, OLFML1, OLFML2A, OLFML3,
OLMALINC, OMP, ONECUT2, OPALIN, OPHN1, OPLAH, OPN4, OPN5, OPRD1, OPRL1, OR10G7, OR10J1, OR10J3, OR10P1, OR10V2P, OR10Z1, OR11H6, OR1N2, OR2A9P, OR2AG1, OR2AP1, OR2AT4, OR2B11, OR2D3, OR2S2,
OR2W3, OR2Y1, OR3A1, OR3A4P, OR4A47, OR4B1, OR4D2, OR4X1, OR51A7, OR51D1, OR51E1, OR51E2, OR51I1, OR51L1, OR52I1, OR52J3, OR52L1, OR52W1, OR52Z1, OR5D14, OR6B2, OR6B3, OR6C74, OR8B12, OR8B2,
OR8B3, OR9G4, ORAI1, ORM1, ORM2, ORMDL2, ORMDL3, OSBP, OSBP2, OSBPL10, OSBPL2, OSBPL5, OSBPL6, OSBPL7, OSBPL9, OSER1-DT, OSGIN1, OSMR, OSR2, OST4, OTC, OTOF, OTOG, OTOP2, OTOP3,
OTOS, OTUB1, OTUB2, OTUD1, OTUD3, OTUD4, OTUD7A, OTULINL, OTX1, OTX2, OTX2-AS1, OVCH2, OVGP1, OVOL1, OVOL3, OXLD1, OXR1, OXT, P2RX1, P2RX3, P2RX4, P2RX5, P2RX6, P2RX6P, P2RY14,
P2RY2, P2RY4, P2RY6, P3H1, P4HTM, PAAF1, PABIR3, PABPC1L2B, PABPC5, PABPN1L, PACRGL, PACS1, PACS2, PACSIN1, PACSIN2, PACSIN3, PADI1, PADI6, PAFAH1B2, PAFAH1B3, PAGE4, PAGR1, PAIP1, PAIP2, PAK3,
PAK4, PAK5, PAK6, PAK6-AS1, PALD1, PALLD, PALM, PALM2AKAP2, PALM3, PALS1, PALS2, PAM, PAM16, PAN2, PANK1, PANK4, PANX1, PANX3, PAPLN, PAPPA, PAPSS2, PAQR5, PAQR7, PAQR8, PARD3B,
PARD6A, PARD6G, PARL, PARN, PARP10, PARP12, PARP15, PARP3, PARP4, PARP6, PARP8, PART1, PARVA, PARVB, PARVG, PASK, PATJ, PATL1, PATL2, PATZ1, PAWR, PAX1, PAX2, PAX3, PAX4,
PAX5, PAX6-AS1, PAX8, PAX9, PAXBP1, PAXX, PBDC1, PBLD, PBX2, PBX3, PBX4, PBXIP1, PCBD1, PCBP1-AS1, PCBP2, PCBP3, PCCA, PCDH1, PCDH10, PCDH12, PCDH15, PCDH17, PCDH7, PCDH8, PCDH9,
PCDHB1, PCDHB13, PCDHB8, PCDHGA2, PCDHGA3, PCDHGC4, PCDHGC5, PCED1A, PCED1B-AS1, PCF11, PCGF2, PCGF5, PCIF1, PCK1, PCK2, PCM1, PCMT1, PCNA-AS1, PCNP, PCNX2, PCNX3, PCOLCE-AS1, PCOLCE2, PCSK5, PCSK6,
PCSK9, PCYOX1, PCYOX1L, PCYT1A, PCYT1B, PDAP1, PDCD10, PDCD1LG2, PDCD4-AS1, PDCD6IP, PDCL3, PDE1B, PDE2A, PDE3A, PDE4A, PDE4B, PDE4D, PDE4DIP, PDE6B, PDE6C, PDE6D, PDE7B, PDE8A, PDE8B, PDE9A,
PDF, PDGFA, PDGFD, PDGFRB, PDHA1, PDHA2, PDHX, PDIA2, PDIA4, PDIA5, PDIK1L, PDK2, PDLIM1, PDLIM2, PDLIM3, PDLIM4, PDLIM5, PDLIM7, PDPK1, PDPN, PDRG1, PDS5B, PDSS1, PDSS2, PDX1,
PDXDC1, PDZD2, PDZD4, PDZD7, PDZD8, PDZK1, PDZK1IP1, PDZRN4, PEAK1, PEAR1, PELI3, PELP1, PEMT, PENK, PEPD, PER2, PERP, PES1, PET100, PEX10, PEX11G, PEX16, PEX5L, PEX7, PF4,
PF4V1, PFAS, PFDN1, PFKFB2, PFKFB3, PFKFB4, PFKL, PFKM, PFKP, PFN1, PFN3, PGA3, PGAM1, PGAM2, PGAP1, PGAP2, PGAP4, PGAP6, PGBD1, PGBD2, PGBD5, PGC, PGD, PGF, PGGHG,
PGGT1B, PGLYRP2, PGM1, PGS1, PHACTR2, PHACTR3, PHAF1, PHB1, PHC2, PHC3, PHEX-AS1, PHF1, PHF12, PHF19, PHF20, PHF21A, PHF21B, PHF23, PHF6, PHF7, PHF8, PHGDH, PHGR1, PHKA2, PHKA2-AS1,
PHKB, PHKG1, PHKG2, PHLDA2, PHLDA3, PHLDB1, PHLDB2, PHLDB3, PHLPP1, PHOSPHO1, PHOX2B, PHRF1, PHTF1, PHYHD1, PHYHIPL, PI15, PI3, PI4KA, PIANP, PIAS1, PIAS2, PIAS3, PICK1, PIERCE1, PIEZO1,
PIEZO2, PIGC, PIGQ, PIGS, PIGT, PIGU, PIGW, PIGX, PIH1D1, PIK3AP1, PIK3C2G, PIK3C3, PIK3CB, PIK3CD, PIK3R1, PIK3R2, PIK3R5, PIK3R6, PILRA, PIM3, PIN1, PINLYP, PINX1, PIP, PIP5K1B,
PIP5K1C, PIRT, PISD, PITPNA, PITPNA-AS1, PITPNB, PITPNM1, PITPNM2, PITRM1, PITX1, PITX2, PJVK, PKD1L2, PKD2, PKDCC, PKDREJ, PKHD1, PKHD1L1, PKLR, PKM, PKMYT1, PKN1, PKN3, PKP3, PLA2G15,
PLA2G2A, PLA2G2C, PLA2G2E, PLA2G2F, PLA2G3, PLA2G4B, PLA2G4D, PLA2G6, PLA2G7, PLA2R1, PLAC8L1, PLAC9, PLAGL1, PLB1, PLBD2, PLCB2, PLCB3, PLCB4, PLCD4, PLCG1, PLCG2, PLCH2, PLCL2, PLCXD2, PLD1,
PLD2, PLD3, PLD4, PLEC, PLEK, PLEKHA1, PLEKHA5, PLEKHA6, PLEKHA7, PLEKHA8, PLEKHB1, PLEKHB2, PLEKHD1, PLEKHG1, PLEKHG3, PLEKHG5, PLEKHG6, PLEKHG7, PLEKHH1, PLEKHH2, PLEKHM1, PLEKHM3, PLEKHN1, PLEKHO1, PLEKHS1,
PLGRKT, PLIN4, PLIN5, PLK5, PLLP, PLN, PLOD2, PLOD3, PLP1, PLPP2, PLPP4, PLPP5, PLPP7, PLS1, PLS3, PLSCR3, PLSCR4, PLTP, PLXDC1, PLXDC2, PLXNA3, PLXNA4, PLXNB1, PLXNB2, PLXNC1
